Organism: Homo sapiens
Source: GenCC gene-disease validity submissions

Genes (1):
- COL4A1 (collagen type IV alpha 1 chain): moderate (autosomal dominant, Ambry Genetics)

Disease: microangiopathy and leukoencephalopathy, pontine, autosomal dominant
Identifier: MONDO:0032814
